positive regulation of activated T cell proliferation
Rattus norvegicus, Gene Ontology annotations

Any process that activates or increases the rate or extent of activated T cell proliferation.

Identifier: GO:0042104
Synonyms: positive regulation of activated T lymphocyte proliferation; positive regulation of activated T-cell proliferation; positive regulation of activated T-lymphocyte proliferation; up regulation of activated T cell proliferation; up-regulation of activated T cell proliferation; upregulation of activated T cell proliferation
Parent terms: is a positive regulation of T cell proliferation; is a regulation of activated T cell proliferation
Regulates: positively regulates activated T cell proliferation
Aspect: biological process
Evidence codes: IBA biological aspect of ancestor; IDA direct assay; IEA electronic annotation; IMP mutant phenotype; ISO sequence orthology; ISS sequence or structural similarity

Genes annotated directly (13):
- Cd24 (CD24 molecule): involved in, ISS; ISO; ISS PMID:11272271
- Cd86 (CD86 molecule): involved in, IDA PMID:9237108
- Epo (erythropoietin): involved in, IDA PMID:21649646
- Fadd (Fas associated via death domain): involved in, ISS; IEA; ISO
- Icoslg (inducible T-cell co-stimulator ligand): involved in, IEA
- Igf2 (insulin-like growth factor 2): involved in, IBA; ISO
- Igfbp2 (insulin-like growth factor binding protein 2): involved in, ISS; IEA; ISO
- Il18 (interleukin 18): involved in, ISO; ISS PMID:8766574
- Il2ra (interleukin 2 receptor subunit alpha): acts upstream of or within, ISO | involved in, IBA
- Jak3 (Janus kinase 3): involved in, IMP PMID:11781254
- Ppp3ca (protein phosphatase 3 catalytic subunit alpha): involved in, ISS; ISO
- Tnfsf4 (TNF superfamily member 4): involved in, IDA PMID:9790919
- Tnfsf9 (TNF superfamily member 9): involved in, IDA PMID:19187795

Genes annotated directly: involved in, IEA; ISO (4):
Slamf1, Il12b, Pycard, Il23a

Genes annotated directly: involved in, ISO (6):
Ager, Hmgb1, Igf1, Il12rb1, Mir21, Mir30b

Genes annotated directly: acts upstream of or within, ISO (5):
Gpam, Stat5b, Il4, Stat5a, Il2
